Organism: Candida albicans SC5314
Source: Candida Genome Database phenotype annotations

Genes whose perturbation gives this phenotype (3):
- PMC1 (calcium-transporting ATPase): null, homozygous diploid, classical genetics PMID:30728284; null, homozygous diploid, classical genetics PMID:12753189
- PPZ1 (salt homeostasis regulator): null, homozygous diploid, classical genetics PMID:22343349
- RCH1 (Rch1p): null, homozygous diploid, classical genetics PMID:22530691

Phenotype: resistance to chemicals: increased (lithium chloride)
Parent terms: is a resistance to chemicals: increased
